Organism: Mus musculus
Source: Mouse Genome Informatics, Mammalian Phenotype annotations of single-gene genotypes

Genes whose perturbation gives this phenotype (1):
- Bmp7 (bone morphogenetic protein 7): Bmp7<tm1.2Dgra>/Bmp7<tm1.2Dgra> PMID:19127565

Phenotype: absent cricoid cartilage
missing the most inferior of the laryngeal cartilages
Identifier: MP:0030873
Parent terms: is a abnormal cricoid cartilage morphology
